Top 500 up genes for SARS-CoV-2 infection in Rhesus macaques at Group 2 dose in PBMCs at 4 DPI from GSE156701
Homo sapiens, Enrichr library COVID-19 Related Gene Sets 2021

Study: GSE156701
Set type: gene sets from coronavirus studies: infection signatures, host interactors and screen hits
Resource: https://maayanlab.cloud/covid19/

Genes (465):
LY6E, STMN1, FAM216B, HES4, TPX2, IL27, ESRP2, MOV10, GTF3C3, KIF20A, APOBEC3C, HEG1, ISG20, CCR1, PIGT, BST2, SOCS3, APOBEC3H, GPN2, KIFC1, NUDT17, ARMC9, TRANK1, ESCO2, LGALS3BP,
RPS6KC1, GLG1, VMP1, CTPS2, DEFB1, ROR2, IFIT2, TRAFD1, HERC5, TMEM123, UBE2C, SRSF5, ANKRD24, BTN2A2, NAGLU, ZBTB16, LSS, ARHGEF3, ARMCX5, IFI44, SDC3, SPATS2L, NAPA, IQCE, SIDT1,
GIMAP4, GPSM2, GPNMB, MICB, RIN2, SLAMF9, APOBEC3B, ORMDL3, DHDH, FTSJ3, NIPAL1, PRC1, LSM2, IFI44L, THBS1, NUP188, EXOSC9, CLCN2, PCK2, APOL2, ABCA6, NUF2, XPO1, EXOG, LIG1,
IQSEC2, FH, UBE2L6, WDR7, ZNF618, SOAT1, IDUA, SLC61A1, CHEK2, SCO2, ARHGAP33, ASAH1, PLA2G2D, ATP1A3, PGPEP1, IFI16, LNP1, NARS2, MAGED2, RIGI, PHYHD1, FGFBP2, PHLDA2, IFITM1, UFL1,
CYB561D2, ARMCX1, PRMT5, FBXO6, RNASEL, MYO10, RGL1, HSPA6, PI4K2B, MCM4, PELI3, ZNF622, PON2, RHBDF2, FBXO39, CNP, RETSAT, BCL2L14, DDR1, NAGPA, SPC24, ZNF3, NCAPD3, BUD13, PTPN11,
SLAMF7, CIMAP1B, CA4, RSAD2, CXCL10, SLC38A5, LPL, PPP1R15A, TMEM106A, GLRX, GPR35, HMOX1, GBP1, ABCA5, DPY19L4, GBA1, EPHX3, TRIM25, CXCL12, STX18, ATRAID, GGT5, CACNA1D, NMUR1, DDIT3,
ZDHHC4, ABL2, PLA2G4C, CSF1, HYAL2, TNFRSF21, TRIM14, SP100, MPO, CORIN, CD300E, CD274, SLC25A15, EMILIN2, CUL7, ERBB3, FITM2, STK32C, PDE8B, OAS3, PRCP, PLXNA1, GFI1, GINS1, EPHB2,
ACP2, GHDC, DES, ZNF420, CCHCR1, SH3RF2, SCFD1, SEC23B, RAD51AP1, PARP12, GINS2, KCNMA1, ZFAND1, CDC25C, RRP8, TMIGD2, OGFR, PXDC1, GSTM4, SAMD4A, NCDN, PARP10, ATP10A, CX3CR1, PARP14,
FRS3, IDI2, MR1, DTL, CCL22, PRKCE, SCAPER, GTF2H3, SLC26A11, VPS33A, APOL6, AZU1, POLR1B, SMPDL3A, SNRPA, SERPINE1, RNF214, CREB3, SASH1, BATF2, TOR1B, SLC41A1, DRC10, DENND4C, EIF2B2,
LTBR, PCDHGC3, VPS18, NUDT18, TLR2, ZDHHC16, PMM1, UMODL1, NOAZFP, SHROOM4, CDKN1A, MED24, UNC93B1, IFI6, GBP3, KLF8, CTSC, IFIT1B, ADM, ALG8, HSPA12B, TMEM161A, DCAF11, SEC61A1, TLR7,
ZNF155, IRF7, MCM2, RACGAP1, GPC1, DMAP1, RRAS, IMMT, ODC1, TOP3B, ZBP1, ETV7, GPR107, GFOD1, TNK2, DOK6, XPNPEP1, IFITM10, IFIT1, SMAD1, RNF123, BMS1, POLR3A, USP8, PSMB2,
PLAC8, CDC20, GIMAP7, COL9A2, OGFOD2, MADD, C3AR1, ST7, WSB1, TUBB1, DDAH2, PEX1, L3MBTL2, MX2, ZZZ3, TMEM209, COMP, THBD, ERG, PORCN, ZHX3, CHAF1A, EPS8, ACACA, TYW2,
DNASE2, AGRN, EPX, EPSTI1, MDK, MMP11, TYMS, CYP51A1, DZANK1, BAIAP2L2, MOCOS, PLA2G15, TRIM21, ACADS, DHX8, MYO7B, USP18, RIPK3, CDC6, SLFN5, KIF3B, MNAT1, GZMB, KLHDC7B, HOOK2,
DIAPH3, FAHD1, ZNF792, SKA1, SGK1, ERAL1, UBQLNL, SPAG5, ADCY7, PHACTR2, CTU2, STAT1, TRIM6, PML, ARV1, RGS2, OAS2, RAB44, TPP1, VAMP5, FCN1, TMPRSS2, SLC3A2, DDX60, DOCK7,
CORO1B, L2HGDH, KAT2A, NKG7, RAD51, EPAS1, TAP2, ACRBP, DPEP1, FAM185A, ISG15, E2F7, NOC4L, AMDHD2, GCC2, EIF2AK2, GCH1, ZNF441, OASL, RAB42, PARP2, HELZ2, ITGAL, TNFSF10, SP140L,
GPAT2, IRF9, APOBEC3A, CBR1, MX1, TK1, SARS2, RUSC1, BAK1, PARP9, SLC29A1, TMEM255A, SIGLEC1, CDCA2, TNFAIP6, IL17RC, ECM1, GIMAP2, OAS1, SLC2A11, STAT6, VWA5A, GBF1, RHEBL1, S1PR5,
CMPK2, ESPL1, SCIMP, CDT1, CDK1, AFG2B, DDX60L, IFI35, PARP11, SLC67A1, IFIT5, XAF1, G0S2, APEX2, HERC6, EMB, POLE, TMEM60, TAP1, TYMP, ELMO2, E2F1, AXL, IFI27, TREX1,
SORBS1, RORC, ATAD2, ARRDC3, IL15, HIRA, CCDC28B, STAT2, DNAJC11, IRAK2, HK1, IFIT3, KIF11, GZMA, IL15RA, WDR25, SACK1D, C2, GABARAPL1, GSTCD, MOB3C, RASGEF1B, ABI3, IDI1, FUS,
NAGA, GALT, SLC18B1, BTN3A2, GTPBP3, ASPM, FSD1L, ENGASE, ZCCHC2, LRRC45, DHX58, UAP1L1, PLIN3, PCGF5, TRIM32
